# linear polyubiquitin binding (GO:1990450)

Organism: Mus musculus
Source: miEAA, GO Annotations indirect mature

microRNAs (39):
mmu-let-7b-5p, mmu-miR-1306-5p, mmu-miR-136-5p, mmu-miR-143-3p, mmu-miR-149-5p, mmu-miR-15a-5p, mmu-miR-181a-5p, mmu-miR-216a-5p, mmu-miR-216b-5p, mmu-miR-24-3p, mmu-miR-3064-5p, mmu-miR-3068-5p, mmu-miR-3077-3p, mmu-miR-3085-3p, mmu-miR-3089-5p, mmu-miR-3106-5p, mmu-miR-326-3p, mmu-miR-329-3p, mmu-miR-330-5p, mmu-miR-340-5p, mmu-miR-3475-3p, mmu-miR-34b-5p, mmu-miR-362-3p, mmu-miR-466d-5p, mmu-miR-466f,
mmu-miR-466f-5p, mmu-miR-466h-5p, mmu-miR-466i-3p, mmu-miR-466i-5p, mmu-miR-466j, mmu-miR-466k, mmu-miR-466l-5p, mmu-miR-466m-5p, mmu-miR-466n-5p, mmu-miR-5114, mmu-miR-5133, mmu-miR-546, mmu-miR-669m-5p, mmu-miR-706
